Organism: Homo sapiens
Source: Harmonizome dataset GAD Gene-Disease Associations
Set type: disease
Association: gene-disease associations curated from genetic association studies
Measurement: genetic association by data aggregation from genome-wide association and other genetic association studies

Genes (11):
BTLA, CD274, CD80, CD86, CTLA4, IFIH1, LOC100132348, PDCD1, PDCD1LG2, TLR3, TNFRSF14

Set: subacute sclerosing panencephalitis
A viral infectious disease that results_in infection located_in brain, has_material_basis_in Measles virus which is immune resistant (which can be a result of a mutation of the virus itself). (Human Disease Ontology, DOID_8970)
